# actin cytoskeleton reorganization

Organism: Danio rerio
Source: FishEnrichr library Phenotype GeneRIF Predicted zscore
Set type: genes predicted for the term from their co-expression with genes already linked to it

Genes (110):
abcc6a, acvrl1, adgra2, adgrg6, ahctf1, ajuba, and1, angptl2b, aqp3a, bmb, brca2, buc, ca15b, caprin2, cav1, cavin1b, ccdc80, cd2ap, cdh1, cdon, cfl1l, cnp, col12a1b, col1a1a, col1a1b,
creb3l2, csnk1da, ctnna1, ctsk, cyp26b1, dlx3b, dnmt1, dock1, dpt, ednraa, ehd1b, enpp2, epcam, fgfr1a, flii, fn1a, fn1b, foxc1a, foxc1b, gna12a, hapln1a, il6st, irag2, ism1, itga5,
itga6b, itga8, itgav, itgb1a, itpr3, jag1b, jmjd6, jupa, kank2, kif11, kitlga, klf6a, lmx1ba, lnx2b, loxa, loxl3b, ltbp3, lum, mdka, mmp11b, mmp14a, mmp15a, mmp2, myh9a, mylipa,
myo1cb, ncapd2, notch2, nus1, pak4, pard6gb, pdgfra, pdgfrb, piezo1, plk1, plxnb2a.1, prdm5, rbpja, rnf213a, rock2a, runx2b, sass6, serpine1, slc25a25a, sox19b, sparc, st14a, sulf1, svep1, tgfb3,
timp2a, tjp3, tmprss4a, tnpo2a, top2a, tp63, twist3, vclb, wls, yap1
